microRNA: gga-miR-7458-3p
Species: Gallus gallus
Database: miRDB v6.0
Method: targets predicted by MirTarget, scored from 50 to 100; a score above 80 is most likely real

Predicted targets, score 80 to 90 (33):
ADAM17, ARL9, ARSB, BCL6, C2orf76, CAST, CETN2L, COL3A1, EIF4ENIF1, ERG, GNAQ, INAFM2, LGALS1B, LOC416086, MGA, NFYA, NRXN3, NXNL1, PECR, PER2, PIK3R1, PLPP4, PRDM11, PRTG, RAD51B,
RBM46, SFT2D1, SLC19A3, SRSF5, TFDP2, TSC22D1, UBA3, ZAP70

Predicted targets, score 90 to 100 (7):
PDAP1 ADGRG6 SPATA13 THBS1 LOC107053163 ISM1 FBXO11

Transcript models since retired from RefSeq, score 80 or more (43):
XM_004937311, XM_015275131, XM_015275283, XM_015276802, XM_015276804, XM_015276805, XM_015276807, XM_015276808, XM_015278561, XM_015279125, XM_015283524, XM_015283693, XM_015284080, XM_015285058, XM_015285062, XM_015287191, XM_015287192, XM_015287193, XM_015287408, XM_015287409, XM_015287410, XM_015287411, XM_015287413, XM_015287415, XM_015287416,
XM_015287417, XM_015287418, XM_015287421, XM_015287423, XM_015287424, XM_015287426, XM_015287427, XM_015287428, XM_015287429, XM_015287430, XM_015287440, XM_015287441, XM_015293261, XM_015298937, XM_015298938, XM_015298944, XM_414421, XM_415036
